Organism: Rattus norvegicus
Source: Gene Ontology annotations
Aspect: molecular function
Evidence codes: IEA electronic annotation

Genes annotated directly (2):
- St6galnac3 (ST6 N-acetylgalactosaminide alpha-2,6-sialyltransferase 3): enables, IEA
- St6galnac4 (ST6 N-acetylgalactosaminide alpha-2,6-sialyltransferase 4): enables, IEA

GO term: alpha-N-acetylneuraminyl-2,3-beta-galactosyl-1,3-N-acetyl-galactosaminide 6-alpha-sialyltransferase activity
Catalysis of the reaction: alpha-N-acetylneuraminyl-(2->3)-beta-D-galactosyl-(1->3)-N-acetyl-D-galactosaminyl-R + CMP-N-acetyl-beta-neuraminate = alpha-N-acetylneuraminyl-(2->3)-beta-D-galactosyl-(1->3)-[N-acetyl-alpha-neuraminyl-(2->6)]-N-acetyl-D-galactosaminyl-R + CMP.
Identifier: GO:0047290
Synonyms: (alpha-N-acetylneuraminyl-2,3-beta-galactosyl-1,3)-N-acetylgalactosaminide alpha-2,6-sialyltransferase activity
Parent terms: is a sialyltransferase activity
